GO0060044 negative regulation of cardiac muscle cell proliferation
Homo sapiens, miEAA, miRWalk GO mature

microRNAs (5):
- hsa-miR-103a-3p
- hsa-miR-148b-3p
- hsa-miR-16-5p
- hsa-miR-335-5p
- hsa-miR-484
